# SIRT6 (sirtuin 6)

Organism: Homo sapiens
Source: ChIP-Atlas target genes
Method: ChIP-seq peaks within 1 kb of the transcription start site, averaged over public experiments; at most 1,000 genes are listed

Genes ranked by mean peak score (1000):
MTRNR2L2, MTRNR2L8, RGPD2, RGPD1, MTRNR2L9, POU5F1, MTRNR2L10, SOX2, MTRNR2L6, ZNF649, CXXC1, TTC1, KNSTRN, FANK1, NBPF1, THOC3, MTRNR2L1, DAXX, SCML1, RPL34, HPF1, ZNF484, SH3BP5L, POU5F1B, MAN2A2,
DUX4, KNL1, H4C11, RRAGC, RAB7A, KRTAP2-1, ZNF350, GPANK1, CSNK2B, ANKRD18B, ZNF585A, SNRPE, RACK1, WASHC2C, ZNF384, SAE1, KRTAP2-4, NPAT, ATM, WASHC2A, EXD2, RABEP1, ZNF613, PAXBP1, ZFP37,
TENT5B, MRPS15, TMEM38A, SMIM7, H3C6, ZNF669, PPP1R11, RAD9A, KRTAP2-2, SMAP1, ANKRD36B, DNAJC25-GNG10, DNAJC25, H4C12, NUDT4B, IQSEC3, MRPL52, EIF3F, ZEB2, MYO18A, TST, MPST, AHCYL2, ZNF585B, ENOSF1,
BTBD9, LOC100289561, MALT1, H3C13, ZNF595, RNF146, CTSF, AQP10, GSN, TDRD7, DGAT2, PITHD1, ZNF614, SETBP1, ZNG1E, NOTCH2NLC, ZNF615, WDR74, ATP13A1, ILF3, ANKRD36C, GBA1, PDE4DIP, ROPN1B, LDAH,
MTMR9, DNAJC10, SNX16, LAMC2, WDR48, SCN11A, SENP8, MYO9A, IPO8, NDC80, METTL4, GCNT4, LYST, CNIH1, SKIC3, PLK2, ARSK, NELFA, GOLGA8A, FAM185A, PDCD6IP, PHIP, ARHGAP39, MGAT4C, GAGE7,
GAGE6, GAGE5, GAGE4, GAGE12I, GAGE12F, GAGE12B, IFT38, ANKRD12, KLHL12, ATP2C1, IL6ST, KRIT1, DTX2, ANKIB1, ENDOD1, SIMC1, FBXL13, ARMC10, PPARD, EIF5A2, YBX3, NUDT4, ZNF432, H4C3, PIP4P1,
CCDC43, TMEM229B, SPAG9, MOV10, ANXA4, AAK1, MTOR, H2BC5, H1-4, ERMAP, PTRHD1, MKLN1, CENPO, LRRC58, CDIN1, NAGLU, EPB42, AGL, TNFAIP8, LRRC8B, FNDC3A, WDR41, WDR62, THAP8, AGAP9,
NUDC, GNAS, TRIM4, GID8, DIDO1, ANKRD28, ACVR1C, SLC35A3, RASAL2, GXYLT1, CDK8, MSANTD4, UTP4, FTH1, DERPC, CHTF8, ARHGAP29, TICAM2, DNAL4, AMPH, SHTN1, MIER1, INTS5, ZFP69, TCP11L2,
CRLS1, USP14, SRRD, SGSM3, PPP1R2B, MED28, HPS4, DEFB107B, DEFB107A, GTF2B, RBM22, CLCF1, TSPOAP1, SMPDL3A, ZNF124, WDR37, PDCD5, MACO1, ITGAV, ERCC3, TSTD2, SELENOK, NMD3, NCBP1, PPP6R1,
NCOA7, SLC60A2, ZNG1F, ZNG1C, ZNF263, PARG, FYN, C7orf25, ZFYVE9, PDE7A, HEXD, VMA12, POLDIP2, METTL8, DCAF17, ZMYM4, PRDM2, PIGX, MRPL37, MACIR, CYB5R5, CEP19, MOCS1, UVRAG, TGFBR1,
CRISPLD1, WAPL, JMJD1C, FADD, ADGRB3, TTC21B, SPACA1, PHC2, MFSD1, RBM28, GATAD1, E2F2, TCP11L1, SEMA3D, SCMH1, H2BC18, ZNF341, UNC79, TTC28, PHF19, BTBD7, BNIP3L, HECW2, CRYGD, SPIDR,
PAM, DTNA, COPG2, ZSWIM5, USP17L15, VRK2, USP24, TSPAN33, RYK, RABL2A, CAMTA1, U2SURP, H2BC11, H2AC11, CDH7, NUDCD3, MACF1, THAP7, PKN2, LIG3, IGSF11, ZBTB18, SLC16A10, PEX3, GTF2IRD2B,
GALC, ADAT2, HEXB, WASHC1, RDH14, RCBTB2, CYRIB, CLDND1, WDR83OS, WDR83, TNPO2, SPATS2L, SCAP, ZNF202, SYT7, PAK1IP1, NPY5R, EPB41L1, CCDC126, C6orf52, BEND3, USP46, RERE, ACACA, RECQL,
GTF2IRD2, GOLT1B, CZIB, RUSF1, CHD6, AARD, TEX10, SLC44A1, SEC22C, GRAMD1B, OPTN, CCDC3, ANO10, ABHD5, THBS4, NREP, LCMT2, EIF1AD, BANF1, MAPDA, ZKSCAN4, TMEM116, NKAPL, LIN9, ERP29,
CSNK2A1, STX7, STIM2, PRKG2, MSRB2, AEBP2, TMEM268, TCFL5, C21orf91, PALM2AKAP2, CRYBG1, USP6NL, TBC1D15, REPS1, PDE3B, IFFO2, FBXO30, EPM2A, USP25, SULT1B1, PELI3, MAPRE2, KCTD18, FAM110B, CLIP4,
ASNS, SEMA4B, RICTOR, RGL1, PPP3CC, PI16, C6orf89, TNK2, SYF2, PTP4A2, PCNX2, MTHFD1L, MRTFA, ICAM2, HEG1, FIBIN, AIG1, EVA1A, DTNB, TTC13, SPDYE14, SPDYE10, SESN1, ROPN1, PREP,
LTO1, CEP57L1, ZC3H14, YWHAQ, YES1, URGCP, TBPL1, TANC2, PRXL2B, LEPROT, LEPR, KIZ, HES1, ESRRG, DYNC1I1, SZT2, STRIP2, SHLD2, PTPN20, MED8, LARP6, GLUD1, ELAPOR2, DPP8, TMED5,
RFT1, MGST3, CEP20, CCDC18, RASA2, PCOTH, MIPEP, CLDN1, ADSS2, MRPS18C, KLRD1, HELQ, CTNNAL1, APBB2, STMN1, RPS6KB2, PRPF19, NOTCH2NLA, MYL12B, LRCH3, JRKL, E2F6, CCDC82, BCKDHB, ZSCAN29,
ZNF652, ZNF554, UQCRFS1, TUBGCP4, SLC9D1, THAP4, SLC35D1, FBXO11, EIF2S3B, DCUN1D2, CPOX, ATG4B, PHF5A, PCYT2, MRPL45, MCU, AGBL4, ACO2, PXT1, MYCBP2, MTX3, KCTD20, FADS2, FADS1, ARHGAP10,
NXPE3, NUDT13, NBN, STX1A, SPATA9, RHOBTB3, RAB11FIP2, FTCDNL1, FAAH, CFAP20DC, TMED8, SAMD15, RPL26L1, PRKAG2, SLC71A3P, MAST2, KIAA1958, KANSL1, HSDL2-AS1, URI1, PET117, OSTM1, LRRC49, KAT14, FAF1,
CNN3, ANKS1B, YBX1, SFT2D3, NOTCH2, DAGLA, ALDH4A1, UBTD2, SPRING1, RNFT2, RNF215, RCAN1, PTPN4, PSME3, PPA2, MAML1, LRRFIP2, CTAGE8, CTAGE4, UNC93B1, TC2N, SMG1, SERPINB8, PKP4, FBXO33,
CCDC148, SOCS5, REEP5, PUS7, PTX3, LIMS1, GALK2, PRKCQ, LRRC42, LRP11, IFT25, CCDC74B, WHAMM, TMEM229A, SELENOS, RCN2, NT5DC1, MIOS, BICC1, TUT4, PHTF1, PGM2, KIF21A, FBXL4, DHPS,
XTBD1, BCAR3, TMCC3, SELENON, PELI1, MAPK6, LAMTOR1, EID2, CTTN, ZNF419, UBXN2A, MLH1, KCNH1, FAM171A2, EPM2AIP1, CDV3, ANKS6, ZNF671, TMEM170B, PFDN4, NKAIN1, GAREM1, DHX16, ABCC6, ZNF891,
ZNF10, TTLL7, TRAM1, SCARB2, KRTAP2-3, IMPACT, FGF20, FAM47E, DNAJC1, COL19A1, CCDC88A, CBX1, TULP3, TASOR, PCLO, PANK1, NFIB, MSANTD3, ENPP4, CLIC5, PON2, HNRNPH2, DONSON, CASTOR2, ATRIP,
ATP9B, XPR1, TRIM14, TMEM62, TKFC, TBL1X, PWWP3A, OTUD3, GNPTAB, E2F7, DDB1, AGO3, TNPO1, STK40, ST8SIA6, RGPD3, PTPRO, OMA1, MICALL1, MANSC4, KLHL42, HESX1, GAGE12G, GAGE12E, GAGE12D,
GAGE12C, FAM117A, DAB1, APPL1, AFTPH, PSMG2, PLEKHG2, OSBPL1A, KIAA1549L, HCFC1, DCTN1, CEP76, ANTXR2, XPA, SMG8, SMAP2, SMAD3, RHOT1, NBPF15, KRTAP4-6, KRTAP4-4, DENND11, ARHGEF35, ZNF292, TMEM245,
NFKBIE, NCKAP1, MTMR2, CTBS, CCZ1B, ABRACL, NUDT8, MMD, ZHX3, TTLL12, SMAD2, MTX2, MEAF6, KATNBL1, FECH, EP300, CLTC, CAP2, UBE2J2, TOB2, TMEM64, PACC1, FAM3C, COX18, CCZ1,
ANPEP, RABL2B, NIPSNAP3A, FDFT1, ENTPD4, ROBO2, RNF6, PLCB4, NAB1, MYEF2, MOB1B, MED4, CTXN2, ZC3H6, UFL1, TMEM74, TGFBR2, SUPV3L1, SUGP2, SSX2IP, SLC7A2, SERP1, RBL2, POM121, PHF10,
KCNAB2, ICMT, GRIP1, EIF2A, DISP1, ARMC6, TRIM36, ST6GALNAC3, SLC22A15, NEK7, HIPK1, HDAC2, FBXL3, ABI2, AATF, YRDC, TSPY8, TSPY4, TSPY3, TSPY10, TSPY1, TMEM248, TLCD4-RWDD3, TLCD4, KSR2,
GAGE2C, GAGE2B, GAGE2A, TSLIG3B, C1orf122, BSN, ATAD2B, AP3S1, ADD3, TBX19, PPP3R1, OR2A42, LRP12, IGF2R, HIP1, FAM13A, ECPAS, APPL2, ZFAND6, TENT2, SPATA1, SHBG, PPP6R3, PLA2G7, NANS,
HNRNPA3, GNG5, GNB4, FXR2, CXXC5, ZNF778, ZNF362, TPD52L2, TMED7-TICAM2, TMED7, RNF103-CHMP3, RMND5A, RASL12, RANBP17, KHDC1, IFRD1, CPQ, ANK2, ZNF782, XPO4, TM2D2, SLC25A24, RXYLT1, RGPD6, NEK9,
ICA1, DUSP5, DPY19L3, DNAJC3, DHRS11, CHD1L, BFSP1, ADAM9, ZNF799, WIPF1, SEMA5B, PHKB, NR1D1, KAT5, ITFG1, FAXC, CNOT6, BIN2, SFT2D2, RAD23B, PATL1, PALS2, MAP3K20, KSR1, DISC1,
DDX18, VAMP4, PTPDC1, PHLPP1, KIF23, DOCK7, CHRNA5, AP5Z1, VPS13D, SLC25A42, RPAP3, RAB14, LRFN1, FCHO2, ZCWPW1, STAT5B, METTL9, MEPCE, KMT5B, JAM3, EIF4A3, DUSP15, DSG2, CCN2, TMEM43,
PODXL2, PCDH10, MTRF1L, MAEL, ILDR2, DMWD, DENND10, CHCHD4, CDK14, CCDC74A, BTBD3, ARFGEF3, TTC39C, H3C2, EMC2, CPSF6, AFG3L2, WDTC1, QSOX1, PITPNM2, NR6A1, KRTAP9-7, KRTAP4-3, GSTP1, EML4,
DENND6B, CUTA, CTTNBP2, CORO1B, COG3, ZNF717, LRRC37A3, H1-2, CYLD, UBE2O, UBE2B, SLC1A6, CDKL3, ATRN, ABCC5, AANAT, SNX30, SECISBP2L, NRBF2, NPAS4, FZD9, DECR1, BSPRY, BRAF, ZNF773,
SLF1, SLC25A40, PPP2CB, PEX7, MAT2B, LRRK1, KIAA0825, FN1, DBF4, CSNK1G3, COQ2, ZNF706, SLC39A7, SLC38A11, SH3BGRL3, RXRB, OTUD7A, H2BC4, H2AC6, GAGE12H, FADS3, EFCAB14, ZFTA, ARRDC4, VILL,
DYNLT5, SCARB1, RALB, MAP2K2, INTS8, GPHRA, DUS1L, UTP18, TMEM168, TAF4B, SMAD5, MYO1D, MBTD1, HACD2, GP1BB, EFR3A, ATP6V0A2, AHI1, TTC12, TPR, SAMD13, ODR4, NUDT12, MTHFR, GRIA4,
GNG10, GCLM, FKBP1A, ECHDC3, CLCN6, CKAP2L, C22orf39, XKR6, UBE2L6, S100Z, POMGNT2, PLEKHB2, PDP1, PDCD4, NMRAL1, NDFIP1, MIDEAS, KLHL7, KIF3A, HMOX2, HIC2, H2BC21, H2AC21, H2AC20, FNBP1,
CLTB, ZSWIM7, ZSCAN30, XRCC2, TTC19, STX12, SAGE1, RELB, PPARA, PIK3CA, P2RY1, MARCHF2, GRPEL1, DTNBP1, CT45A10, BRI3BP, ADAMTS6, ZNF596, SPATA2, RBM4B, MIEN1, IFTAP, ELF2, DUSP22, ANGEL2,
ZNF300, YPEL5, UQCC2, TPST2, TMX4, TET2, STON2, SEC31B, OPN3, FUCA1, CHML, CELF2, CFAP418, ARHGAP33, WDR12, VPS13C, SMKR1, SLC25A33, SERPINB6, RGS2, CLSTN1, CARF, YARS1, TMEM106B, S100PBP
